Cowden syndrome 6
Saccharomyces cerevisiae S288C, Alliance of Genome Resources disease annotations

A Cowden syndrome that has material basis in heterozygous mutation in the AKT1 gene on chromosome 14q32.3.

Identifier: DOID:0081002
Synonyms: Cowden disease 6; CWS6
Parent terms: is a autosomal dominant disease; is a Cowden syndrome
Evidence codes: IEA electronic annotation

Associated genes (1):
- SCH9 (serine/threonine protein kinase SCH9): implicated via orthology, IEA based on AKT1 (Hsa)
